# MAFG (MAF bZIP transcription factor G)

Organism: Homo sapiens
Source: ChEA3 tissue library, muscle
Content: genes co-expressed with the factor in samples of this tissue

Co-expressed genes (300):
OSGIN1, CRTC2, ATG9A, FAM219A, ULK1, ARL8A, LONP1, TOLLIP, DLGAP4, TESK1, VPS37C, MAFK, ZFAND3, SYVN1, UBALD1, ZNF777, SART1, GSK3A, ZNF319, ASCC2, INTS15, MBD1, SCAF1, BRPF3, CDK11B,
AKT1S1, BAG3, STX4, ZBTB7B, KLC2, GIT1, CHMP4B, SH3BP5L, PPP2R5B, TMEM109, ANAPC2, DNAJB2, ABCD1, SCAMP3, WBP2, UBN1, TICAM1, PSMD3, USP20, TSSC4, AHSA1, FAM234A, SGTA, CNPPD1, ASB1,
THAP4, DUSP7, NAPA, ADAMTSL5, YTHDF1, AXIN1, CLASRP, AC138969.4, HSF1, PHF1, CCDC9, UBQLN4, PTPN23, CTU2, CUEDC1, SRP68, DUSP8, FIZ1, RFNG, C11orf68, CLPTM1, GRK2, TBC1D25, RAPGEF1, ZDHHC5,
SCYL1, REXO4, ABTB2, RIPOR1, SLC35A4, TRIM3, PLEKHM2, RELA, HGH1, FBRS, GMEB2, SPATA2, NPRL3, ZSWIM9, ZFTRAF1, MGRN1, AKIRIN2, SP2, MED25, FLYWCH1, KLHL21, INAFM1, GNA11, SYMPK, PIP4P1,
CAMTA2, SELENOO, MTND4P24, R3HDM4, INPP5K, NAXD, SLC66A2, FHIP2B, MTND5P11, TIMM44, TBC1D10B, ADRM1, FBXL6, DUS1L, MOB2, DAPK3, SCRIB, HECTD3, NR1H2, CLCN7, ABCB6, BCKDK, TBC1D17, CSNK1D, NUDC,
BCL7B, MAP3K10, TMEM63B, UNKL, INTS11, STK40, MAP2K3, ZNF598, MUL1, PEX14, PCBP4, EXOC3, CLTB, ZC3H3, GET4, DHX34, BOP1, RNPEPL1, PDAP1, PCIF1, LRCH4, TPRG1L, MED15, REXO1, MAP2K2,
UBTD1, YJU2B, MAP2K7, KDM2A, ANKRD52, FKRP, MEF2D, RXRB, EVI5L, SLC7A5, TMEM150A, DOHH, ZNF579, METTL25B, TRIM39, JMJD6, BAG6, TMEM86B, RAB40C, PI4KB, PDLIM7, CCM2, NOL6, MAPRE3, TPRN,
FBRSL1, SLC66A1, SETD1A, RUSC2, SSNA1, UBAP1, PKN1, TOM1L2, DEDD2, RP11-274B21.4, PPP6R1, CXXC1, IQSEC2, DPP9, GADD45G, POLG, VAC14, ZNF865, PRICKLE3, KMT2B, TSR3, PIGZ, CCDC22, TEX261, RNF187,
IGHMBP2, IRF2BP1, EEFSEC, HRAS, ATG4B, MRGPRX2, TJAP1, POLRMT, BCAR1, UBALD2, DAGLB, GTPBP6, GABRR2, TMEM94, WASH7P, KIAA2013, PXN, ABCF1, SHARPIN, COASY, DNAJC11, RANBP10, CCDC9B, QTRT1, ARAF,
MAP1S, ATG2A, TMEM222, CARM1, PPIL2, RAB7A, MED16, RABGGTA, INTS1, DGAT1, PMPCA, SRF, ZBTB7A, TBL3, PATL1, TAF6, TMEM201, SSU72, GPC1, CERS1, HOMER3, CHMP6, RAB24, TMEM205, ZFAND2B,
ZNRF1, SARS2, PPP1R15A, TMEM175, KLHL25, CTDNEP1, ZER1, BRD4, COG1, REPIN1, ABCF3, SGSM3, MAP1LC3B, TOM1, MBD3, NECAB3, SETD1B, MIIP, SRXN1, FO538757.1, MTND4P12, FHIP1B, LCAT, FRS3, CCDC92,
VAMP2, KEAP1, CASKIN2, VARS1, GTPBP2, RP11-274B21.3, THOC6, ZNF408, CDIP1, ZNF787, TMUB1, SLC9A8, NAA60, PNPLA6, CDC37, IFRD2, SLC25A28, RP11-1212A22.4, ABTB1, MUS81, FPGS, URM1, ZNF358, TPRA1, MBD6
